neurocardiofaciodigital syndrome
Homo sapiens, GenCC gene-disease validity submissions

Identifier: MONDO:0859247

Genes (1):
- MAPKAPK5 (MAPK activated protein kinase 5): limited (autosomal recessive, Ambry Genetics); strong (autosomal recessive, Labcorp Genetics (formerly Invitae)) PMID:33442026 PMID:36581449; strong (autosomal recessive, G2P) PMID:33442026 PMID:35575217; strong (autosomal recessive, PanelApp Australia) PMID:33442026
